positive regulation of smoothened signaling pathway (GO:0045880)
Drosophila melanogaster, FlyEnrichr library GO Biological Process 2018

Set type: genes annotated to a Gene Ontology biological process

Genes (16):
- apolpp (apolipophorin)
- botv (brother of tout-velu)
- CkIIalpha (casein kinase IIalpha)
- cos (costa)
- dlp (dally-like)
- Hipk (Homeodomain interacting protein kinase)
- hyx (hyrax)
- mRNA-cap (mRNA-capping-enzyme)
- mts (microtubule star)
- shf (shifted)
- smo (smoothened)
- Sulf1 (Sulfated)
- ttv (tout-velu)
- Ubr3 (Ubr3 ubiquitin ligase)
- Usp8 (Ubiquitin specific protease 8)
- wdb (widerborst)
